Organism: Rattus norvegicus
Source: Gene Ontology annotations
Aspect: molecular function
Evidence codes: IBA biological aspect of ancestor; IDA direct assay; IEA electronic annotation; ISO sequence orthology; ISS sequence or structural similarity

Genes annotated directly (4):
- Tpp1 (tripeptidyl peptidase 1): enables, IDA PMID:10679303; IBA; IEA; ISO; 1 more
- Ace (angiotensin I converting enzyme): enables, ISO
- Dpp4 (dipeptidylpeptidase 4): enables, ISO
- Tpp2 (tripeptidyl peptidase 2): enables, IDA PMID:12147224; IEA; ISS; IBA; 1 more

GO term: tripeptidyl-peptidase activity
Catalysis of the release of an N-terminal tripeptide from a polypeptide.
Identifier: GO:0008240
Parent terms: is a serine-type exopeptidase activity
